# diffuse large b-cell lymphoma

Organism: Homo sapiens
Source: Harmonizome dataset DISEASES Text-mining Gene-Disease Association Evidence Scores
Set type: disease
Association: gene-disease associations from automated text-mining of biomedical literature
Measurement: association by text-mining

A B-cell lymphoma that is a cancer of B cells presenting as an aggressive tumour which can arise in virtually any part of the body. (Human Disease Ontology, DOID_0050745)

Genes (385):
BCL6, FOXP1, CD5, IRF4, MALT1, CARD11, PAX5, SERPINA9, BCL10, PRDM1, LMO2, BCL2, PAX2, ALK, GCSAM, CD19, TP53, REL, MUM1, SMUG1, SLC35B2, GPR15, CD79A, BIRC3, PDLIM7,
CCND1, CD79B, FUT4, PASD1, GNA13, CD22, CD38, TNFAIP3, MYD88, CD8B, IGHV4-39, TCL1A, CCND3, CD4, BIRC5, IGH, STAT3, AICDA, MTOR, SCGB1D1, DTX3L, IVL, EZH2, TNFSF13B, IL2RA,
ZC3H12D, PARP9, AKT1, BACH2, FCGR3A, HYLS1, NCAM1, TMEM39B, ASB13, POU2F2, SYK, CLTC, POU2AF1, TMEM260, CD40, IRAG2, CCT6B, SPIB, MIR17, BTK, BCL7A, BCL2L1, RFXANK, TIA1, XIAP,
MYC, BLNK, CCND2, MIB1, SOX11, SEL1L3, TRIM56, CD34, B2M, RABGGTB, CDKN2A, MORC4, MGMT, TNFRSF13C, KDSR, IGHV5-51, TRAF1, DAPK1, ITPR2, PIM2, XCR1, CD7, LRP12, GMCL1, MS4A1,
MNDA, C1RL, MAN1A2, BCL11A, GOLGA7, EP300, PDE4B, MIR21, CDC7, USP34, BRD2, FLT1, HDAC9, CSAG1, NBEA, ACSF3, PIK3R1, MSC, LNX2, KMT2B, SKP2, CIITA, IGHV3-9, BCR, CSPG5,
GPRC5D, TNFRSF8, VPREB3, CD68, MIR223, SPINK2, DTX3, FCRL4, PTPRJ, DUX4L9, DUX4L4, BIRC2, CADM1, CD44, TSPAN33, BCL2A1, RNF31, BCL2L11, CARTPT, BMS1, BATF, IL10, H3-7, ID3, DEFB126,
CCNH, H3-3A, H3-3B, PARP14, SLC25A23, RASA4, SALL3, PICALM, SPI1, MYBL1, FCRLA, CNRIP1, NFKBIA, COMMD1, CDKN3, F10, BCL3, FOXP3, TNF, TPK1, TNFRSF9, CASP3, SMAD1, DDX43, ATP1A1-AS1,
IL21, TRAF5, FEM1B, KCNK12, NCOA2, JAK2, PLK1, IL21R, GPR34, EIF4E3, MDM2, LPP, CCR8, EIF4EBP1, NPM3, ZEB1, CDC42BPB, ZDHHC14, HDAC3, SCYL1, TBCB, CAMK1, RICTOR, MLLT1, TLX1,
CCR1, BIRC8, HDAC1, MTHFR, MAPK10, NOTCH1, HK2, AKR1A1, RAB33A, BIRC7, PRAME, CDKN1B, SPRR1A, BYSL, CRBN, PRKAG3, ONECUT2, CXCR5, HRAS, ANXA5, CD52, MAPK11, ALB, FOXR1, ARID3A,
PTPRC, RAB13, BCAM, TNK1, CD163, LITAF, ZMYND10, SHMT1, ATP1B2, ARID1A, CDR2, FOXP4, RIPK1, CAVIN3, C1QA, NEK2, PTHLH, BAX, LGALS1, FHIT, MCM2, IFI30, DAP, IDO1, MKNK2,
CDKN2B, MXD1, LSP1, FXYD5, LTA, YBX1, GSTP1, IGHV4-34, AKR1C1, SLC5A7, GLI1, ZAP70, DOCK5, LIG4, FSCN1, DOCK2, RFX1, MIR96, BMPER, GMNN, OR5K2, PTPN6, HDAC6, SIK2, PCLO,
RPS6KB1, RIN3, HACE1, NFKB1, COL3A1, MTHFS, CD27, TBL1XR1, GSTT1, GSTT4, CD74, VEGFA, LTK, SH2D1A, SMAD5, CTAGE1, FGF19, RANGAP1, AGO2, FSCN3, ERCC2, HIP1R, HLA-C, LONP1, CSF3,
ITPR3, CDK4, RFXAP, MAP4K1, FOXM1, YY1, DUSP2, CCL5, FSCN2, PTPRK, PRKAA2, EMC3, MCM7, EXOC2, ZNF266, SKP1, BACH1, AIFM1, IL6, MTA3, P2RY8, LGALS3, NOTCH2, NOTCH2NLA, PTEN,
GNLY, SMG1, RBCK1, MTR, HIC1, TARP, VSIG4, CXCR6, MST1R, ATM, FBXO11, NUMB, DTX1, NFKBIL1, DROSHA, ITPR1, MBTPS1, EBI3, GZMB, CD40LG, NKD1, BRD4, NR2F6, EIF4E, KLB,
PGLS, TNFAIP8, FTL, FTH1, GNAI2, CCL3, RIOX2, MADCAM1, CRTC2, CYBA, CXCL13, CD200, FAM3C, CCR7, CDK7, HDAC2, AKTIP, CCL22, TEN1, MKNK1, CDKN1C, POLR2A, MTDH, PARP15, CCR6,
LYN, MIR222, MLH1, LEF1, EIF4B, CREBBP, CCAR2, FCGR2A, MARK3, UBC
